Organism: Homo sapiens
Source: DSigDB
Evidence: PubChem bioassay activity

Targets (3):
- AR (androgen receptor): Potency 21.1317 uM
- MCL1 (MCL1 apoptosis regulator, BCL2 family member)
- NR3C1 (nuclear receptor subfamily 3 group C member 1): Potency 7.5624 uM; Ratio Potency (uM) 10.28 uM

Compound: Dofetilide
